microRNA set: CGCAGGC
Species: Mus musculus
Database: miEAA, miRBase Seed family mature

microRNAs (1):
- mmu-miR-688
